# Hydronephrosis

Organism: Homo sapiens
Source: Harmonizome dataset CTD Gene-Disease Associations
Set type: disease
Association: gene-disease associations by manual literature curation
Measurement: association by literature curation

Genes (513):
PTGES, EGR1, PTGS2, BCL2L1, PCNA, IL6, TGFB1, IL1B, TNF, NPPA, VIM, ALDH1A1, HSPB1, CDKN1A, CCL2, VEGFA, GFRA1, TP53, HMOX1, NOS2, BAX, BMP4, HSPA8, COL1A1, AKT1,
CASP9, CYP3A4, FOS, FAS, TNFSF10, HSPA1A, BCL2, CCNG1, POU5F1, EDN1, RELA, SGK1, MAPK14, FYN, LCN2, MGMT, MAPK3, MAPK1, TIMP2, MMP3, CD38, GFAP, PLAU, CASP3, IFNG,
GADD45A, CITED2, FSHB, MKI67, CDKN1C, CCN2, ABCB1, IL18, TOP2A, FGFR2, GJA1, FOXO3, AVP, XDH, SPARC, ODC1, CASP8, FAM234B, TGFBR2, PPARG, GNAI2, S100A8, THBS1, POR, LHB,
IGF1, NODAL, NR5A2, DDIT3, COL6A3, GH1, CRH, CYP2B6, PRL, AFP, EGR3, LPIN1, NOS3, CDK2, IL1RN, HSPA1B, TGFB2, AKAP12, PLLP, PER1, SOD2, UGT1A1, F3, GATA4, CCND2,
TRIB3, IGSF1, GNAZ, ABCC1, SDC4, GAL, ESR1, NFKB1, DDIT4, KLF5, AKT2, TAT, IGFBP4, ERBB3, COL1A2, GDNF, MYC, PRKCD, GATA3, PDLIM5, SOD1, CYP1A2, GUSB, MARCKS, GSTP1,
SCNN1A, MYOD1, FAM107A, ALDH3A1, NR4A1, NR1I2, CDKN1B, IGFBP3, NR3C1, PLK1, UNG, CXCL8, IGFBP2, ABCC2, ELOVL3, MAP2K1, GAD1, HES1, BECN1, G0S2, MMP1, MMP9, ALB, SULT1A1, H2AX,
BAD, SERPINE1, TFAP2A, FCGR2A, CA12, HSPE1, INSR, NQO1, FANCI, GRIN2B, PPIB, STAT3, PRLR, CCL8, ERBB4, NFKBIA, MCL1, IL1A, CEBPB, STARD7, IL6R, CTSL, TPM1, DDB2, RBPMS,
MDM2, GADD45G, IGFBP5, MPO, ABCG2, RAD51C, SPON1, G6PC1, FOXQ1, TH, CAT, NKAIN1, RAMP1, AGT, CD40, JUN, SCUBE2, MELK, MDK, TUBA4A, PENK, RAD51, PTGS1, EGFR, ACKR3,
MAP1B, BTG3, EPO, SMAD3, MMP2, CCNA2, RARA, RHOA, NR2F1, IFT81, NR1I3, PARP1, APOB, DUSP6, TERT, MT1E, SHH, EPHX1, TGM2, MIR150, BCL2L11, CRABP2, BIRC2, MCAM, CYP1A1,
FN1, ANGPT1, CPE, PTCH1, BDKRB1, DNMT1, RRM2, IRS1, IGF2, ACADL, GEM, BCAS1, GAMT, NOL3, COL3A1, BDNF, SLC2A4, EDNRB, GPX3, ALAS2, SLC1A4, TFPI, HOMER1, RFC3, SERPINE2,
BAK1, ME1, HMOX2, CREB1, ALDH1A3, EIF4EBP1, SOCS1, CDK1, POMC, MCM10, PHLDA3, CRYAB, MMP13, PRR16, FHL1, FHL2, ALCAM, CTSB, GSK3B, HMGCS1, BTG2, MAPT, WNT4, AMFR, ATF4,
RGS16, CANX, CKM, CLDN4, CAV1, TAP1, MCM7, CD14, PMAIP1, ALOX5AP, WT1, SLC29A1, IGF1R, TYMP, KLF2, KIF23, PRC1, AOX1, BIRC5, ICAM1, FGF7, STRIP2, CFD, HSPB2, RGS4,
SESN1, CHAC1, AIFM1, MPC2, FASLG, CP, CASP1, FBXO32, ARPP21, NFE2L2, METRN, TFCP2L1, NME1, LMNB1, S100A10, ASS1, F2, TYMS, NOS1, UGDH, CD9, MME, CAPN2, CCNB1, SLC22A7,
MT1A, KDR, PPP1R1B, RB1, BIRC3, FMOD, IRS2, SAT1, TBC1D8, RBP1, GSTM1, PER2, PRKCA, CALCA, CYCS, SRC, MMP12, CSF1, MCM4, CDC42, UCHL1, CX3CL1, THNSL2, DNAJC9, DCN,
MCM5, FABP3, MMP16, CTNND2, MYH7, PIK3CA, HIF1A, FABP5, JUNB, FCGRT, FOXC1, COL15A1, HAO1, CXCL5, GAPDH, ANXA3, HSF1, CDC25B, TGFB3, GHR, G6PD, ABCC3, IL2, TLR4, APOE,
S100A4, NFATC4, HDAC1, SMAD2, PDE4B, CLU, FGF2, CREM, HMGB2, AHR, ERCC1, HBB, PPP1R2, FOXO1, OMD, TFRC, CDC6, ST14, SERPINB1, UCK2, LSS, ITPR1, XIAP, NRP1, NAMPT,
MCM2, CPD, SMOC2, MBNL1, MCM6, ADIPOQ, CCND1, AURKA, STAR, FKBP1B, ABLIM1, B4GALT1, FOXP3, KCTD12, CYB5A, MYL2, FMO1, MBP, INHBA, F2R, KCNA5, TK1, TAGLN, FLT1, CD151,
FKBP5, L1CAM, IL4, CD274, CA2, DTYMK, RRAS, CD52, CXCL10, OXCT1, DPYSL3, FDFT1, NOG, EFHD1, ACHE, AZGP1, CCNE1, SQLE, ACTA2, EGR2, NFATC3, PPP3R1, ADCY7, GBP1, XRCC6,
NBL1, CCL7, RARB, S100A9, GSR, EGF, CCL3, DLC1, TCF7L2, EDNRA, EMP2, HDAC4, CDKN2D, RUNX3, TGFBR3, ST13, BIN1, GPSM2, LGALS3, COL2A1, CEBPD, E2F3, H6PD, BHLHE41, DSC2,
CYP1B1, HSD11B1, CALR, STK39, GCNT2, PDHB, PRKAR2B, SYNE1, GRIN1, PLA2G4A, TNFAIP3, DCT, IL12B, CDC25C, TM4SF1, CASP6, CDA, ATF3, PRKCB, TIMP3, HAO2, COL4A2, SORBS1, SUCLG1, SERINC3,
AGR2, GPC1, CDC20, MET, GPX2, APAF1, EPHX2, BBC3, TRIM2, ARL6IP5, SRGN, CHI3L1, ADM

Link: http://ctdbase.org/detail.go?type=disease&acc=MESH:D006869
